# MAP2K4

Organism: Homo sapiens
Source: miEAA, NPInter mature

microRNAs (101):
hsa-miR-196b-3p hsa-miR-92b-3p hsa-miR-3163 hsa-miR-194-3p hsa-miR-4500 hsa-miR-16-1-3p hsa-miR-659-3p hsa-miR-3529-5p hsa-miR-4267 hsa-miR-3154 hsa-miR-26a-2-3p hsa-miR-92a-1-5p hsa-miR-181d-5p hsa-miR-651-5p hsa-miR-200c-3p hsa-miR-668-3p hsa-miR-1227-3p hsa-miR-1972 hsa-miR-296-3p hsa-miR-4262 hsa-miR-135a-3p hsa-miR-29c-3p hsa-miR-363-3p hsa-miR-3065-3p hsa-miR-145-3p
hsa-miR-3120-3p hsa-miR-1282 hsa-miR-629-3p hsa-miR-3121-3p hsa-miR-1245a hsa-miR-516b-3p hsa-miR-181c-3p hsa-miR-2276-3p hsa-miR-181b-5p hsa-miR-144-3p hsa-miR-18b-3p hsa-miR-561-3p hsa-miR-379-3p hsa-miR-765 hsa-miR-4286 hsa-miR-3125 hsa-miR-4311 hsa-miR-4301 hsa-miR-4261 hsa-miR-205-3p hsa-miR-1273c hsa-miR-544a hsa-miR-4266 hsa-miR-767-3p hsa-miR-519d-3p
hsa-miR-3175 hsa-miR-7153-5p hsa-miR-1306-3p hsa-miR-539-5p hsa-miR-302a-3p hsa-miR-25-3p hsa-miR-127-3p hsa-miR-1261 hsa-miR-431-3p hsa-miR-181a-3p hsa-miR-137-3p hsa-miR-3173-3p hsa-miR-1205 hsa-miR-15b-5p hsa-miR-499a-3p hsa-miR-518c-3p hsa-miR-218-2-3p hsa-miR-200a-3p hsa-miR-211-5p hsa-miR-1228-3p hsa-miR-29a-3p hsa-miR-877-3p hsa-miR-32-3p hsa-miR-185-3p hsa-miR-204-5p
hsa-miR-452-3p hsa-miR-1253 hsa-miR-21-3p hsa-miR-943 hsa-miR-151a-3p hsa-miR-1231 hsa-miR-141-3p hsa-miR-631 hsa-miR-1184 hsa-miR-18a-3p hsa-miR-542-3p hsa-miR-526b-3p hsa-miR-589-3p hsa-miR-34b-3p hsa-miR-29b-2-5p hsa-miR-186-3p hsa-miR-367-3p hsa-miR-1275 hsa-miR-4287 hsa-miR-138-2-3p hsa-miR-552-3p hsa-miR-200b-3p hsa-miR-26a-1-3p hsa-miR-4299 hsa-miR-4458
hsa-miR-517-5p
